Organism: Homo sapiens
Source: Harmonizome dataset HPO Gene-Disease Associations
Set type: phenotype
Association: gene-phenotype associations by mapping disease genes to disease phenotypes
Measurement: association by data aggregation

Genes (13):
- SLC36A2 (solute carrier family 36 member 2)
- GCSH (glycine cleavage system protein H)
- SLC6A20 (solute carrier family 6 member 20)
- AMT (aminomethyltransferase)
- ACADM (acyl-CoA dehydrogenase medium chain)
- GLDC (glycine decarboxylase)
- PRODH (proline dehydrogenase 1)
- PCCB (propionyl-CoA carboxylase subunit beta)
- SLC6A19 (solute carrier family 6 member 19)
- PCCA (propionyl-CoA carboxylase subunit alpha)
- ALDH4A1 (aldehyde dehydrogenase 4 family member A1)
- IVD (isovaleryl-CoA dehydrogenase)
- MCCC2 (methylcrotonyl-CoA carboxylase subunit 2)

Gene list: hyperglycinuria
An increased concentration of glycine in the urine. (Human Phenotype Ontology, HP_0003108)
Link: http://compbio.charite.de/hpoweb/showterm?id=HP:0003108
